GO term: tooth mineralization
Species: Sus scrofa
Database: Gene Ontology annotations
Description: The process in which calcium salts are deposited into calcareous tooth structures such as dental enamel, dentin and cementum.
Identifier: GO:0034505
Synonyms: tooth calcification
Parent terms: is a biomineral tissue development; is a animal gross anatomical part developmental process; part of odontogenesis
Child terms with annotated genes: enamel mineralization (3); cementum mineralization (1)
Aspect: biological process
Evidence codes: IEA electronic annotation

Genes annotated directly (2):
- COL1A1 (collagen type I alpha 1 chain): involved in, IEA
- TSPEAR (thrombospondin type laminin G domain and EAR repeats): involved in, IEA

Further genes annotated to more specific terms (4):
FAM20C, ANKH, AMELX, FAM20A
